Organism: Homo sapiens
Source: ChIP-Atlas target genes
Method: ChIP-seq peaks within 1 kb of the transcription start site, averaged over public experiments; at most 1,000 genes are listed

Genes ranked by mean peak score (148):
ZNF595 CYP2R1 OPLAH RICTOR HTR5A NUDT5 CDC123 ZSCAN31 UBE3C NPAS4 ADPGK NAGLU LZTR1 STK10 MOB3A IZUMO4 ATP5F1E MRPL40 HIRA ZNF7 GAGE2C GAGE2B GAGE2A UBE2L3 ITGB2
SEC24D CLPX POLR2J3 DMAP1 ECI1 NUP214 PPIL2 NDUFAB1 IQCN FUCA2 RTL10 GNB1L TMEM59 TOP3B RIMBP3B IQSEC3 ESYT2 DGCR2 DGCR8 TSLIG1 RBBP4 TMEM9 FAM156B FAM156A MTRNR2L8
TPD52L1 UBQLN1 SUMO3 FGF9 UTP11 STRIP1 DHX40 CYB5R4 GTF2H4 USP17L17 CCDC124 PRAME POFUT4 THAP5 PTS HEMK2 FBXO21 DNAJB9 REX1BD RAB10 SPATC1L MED15 TRMO CMTR1 TBC1D25
TFPT PRPF31 ENO1 MAPK1 FBXW11 DNAJC11 BAX P2RX6 LEMD2 GOLPH3 BAG6 TMEM242 CMTR2 MBTPS1 RNF130 SLC25A6 PEMT COX18 ATL2 PPP5D1P NAPEPLD CYP4F11 CALM3 YARS1 S100PBP
TIPRL ARID4A THAP7 DOLPP1 HIKESHI NPEPL1 TRUB2 COQ4 THOC3 SUV39H2 SRSF6 MTRNR2L2 CXXC1 TMEM101 PYGO2 LOC101928120 ZSCAN22 TOE1 MUTYH RBM14-RBM4 RBM14 NUP205 ST20-MTHFS H4C11 TMEM222
ADNP ZNF391 OR8G2P RFXANK BORCS8 EPM2A SNRPE PHF19 NBPF1 DPY19L4 ANAPC10 ABCE1 WTAP SOD2 DNAJC28 TATDN3 NSL1 COA7 PTPRG LUC7L2 FMC1-LUC7L2 FMC1 BTBD9

Factor: ZNF165 (zinc finger protein 165)
